Structure: 1st branchial groove
Species: Mus musculus
Database: Alliance of Genome Resources curated wild-type expression
Identifier: EMAPA:16119
Parent terms: is a branchial groove; part of 1st branchial arch
Child terms with annotated genes: 1st branchial groove ectoderm (10); 1st branchial groove epithelium (4)
Aspect: anatomical structure

Genes expressed here (19):
- Sp5 (trans-acting transcription factor 5): (TS17, RNA in situ) PMID:11231070
- Pax3 (paired box 3): (TS19, immunohistochemistry) PMID:24290375
- Slit2 (slit guidance ligand 2): (TS15, RNA in situ) PMID:10433822
- Wnt4 (WNT family member 4): (TS19, RNA in situ) PMID:18364260
- Msx1 (msh homeobox 1): (TS18, RNA in situ) PMID:8101167
- Epcam (epithelial cell adhesion molecule): (TS15, immunohistochemistry) PMID:23209569
- Fgf8 (fibroblast growth factor 8): (TS17, RNA in situ) PMID:7768185
- Etl4 (enhancer trap locus 4): (TS15, knock-in reporter) PMID:9706697; (TS17, knock-in reporter) PMID:9706697
- Eya4 (EYA transcriptional coactivator and phosphatase 4): (TS17, RNA in situ) PMID:18219393
- Cd44 (CD44 antigen): (TS15, immunohistochemistry) PMID:7507029
- Cobll1 (Cobl-like 1): (TS15, RNA in situ) PMID:14512015; (TS17, RNA in situ) PMID:14512015
- Wnt11 (WNT family member 11): (TS19, RNA in situ) PMID:34861428
- Nav2 (neuron navigator 2): (TS15, RNA in situ) PMID:15158073
- Kit (Kit proto-oncogene receptor tyrosine kinase): (TS17, RNA in situ) PMID:7536655
- Gsc (goosecoid homeobox): (TS17, RNA in situ) PMID:8101169; (TS19, immunohistochemistry) PMID:24290375; 1 more
- Hey1 (hairy/enhancer-of-split related with YRPW motif 1): (TS14, RNA in situ) PMID:10415358
- Chrd (chordin): (TS13, RNA in situ) PMID:11784076
- Hmx3 (H6 homeobox 3): (TS14, RNA in situ) PMID:8541222
- Slit3 (slit guidance ligand 3): (TS15, RNA in situ) PMID:10433822

Further genes annotated to more specific terms (11):
Wnt9b, Nog, Zfp704, Cdkn1a, Irx1, Pbx1, Ptch1, Plet1, Nkx2-3, Foxi3, Dusp6
